# PMC6145927-41467 2018 5729 MOESM6 ESM.xlsx-TF Activity Genesets-FRA1 DN

Organism: Homo sapiens
Source: Enrichr library Rummagene signatures
Set type: gene sets mined from supplementary tables of open-access papers
Resource: https://rummagene.com/

Labelled down (161):
TMEM54, EXO1, MAL, KRT5, OVOL2, KRT18, NCAPH, OCLN, SERINC2, CCND1, QKI, LSR, ORC1, ALG13, KRT76, GINS1, GALNT12, TFRC, PLAC1, PLAU, PHGDH, WNT7A, SNAI3, MFSD2A, MBOAT1,
TMEM51, ANKRD1, SAMD10, GJB2, CCDC68, RAB25, PASK, FGFBP1, CBARP, S100A14, CENPI, MLF1, CTNNAL1, PCDH1, WNT10A, TMEM125, RBM47, FANCB, SYCE2, CDH1, ITGB6, LAMA3, BASP1, BUB1, KLK10,
GPR87, ITM2A, DPPA2, CEP55, ACER3, MTHFD2, MAPKAPK3, CCNE2, SPINT1, CLDN6, ANXA3, CLDN7, RPS6KA6, CAVIN2, LCE1C, DHCR24, RGS5, AREG, KRT80, PPBP, SGPP2, P2RY12, AP1M2, CDYL2, EPCAM,
ACE2, ATP8B1, CCNG1, RIPK4, GDF5, HS3ST1, RAD51AP1, TPM1, TMPRSS11E, BSPRY, MAL2, CSF3, CLDN1, MPZL3, SHMT1, KLF5, CYSLTR1, AQP5, CST6, IVNS1ABP, NRXN1, ZMYND15, OXR1, NRARP, RASSF6,
TACSTD2, NRG1, DENND2D, AFP, FHOD1, LCE1B, FGF13, PRSS16, IGF2BP1, ANKRD22, SIGIRR, PRSS22, PLEKHA6, TBC1D9, ENTPD3, SERPINB5, PCOLCE2, HELLS, RRAS2, ADIPOR2, IGSF5, LCE1E, LRR1, SLC16A13, RHOU,
MPZL2, ST14, ESRP1, LPCAT1, BCAT1, GRB7, ANO9, EDN1, CCND2, PAN3, TMPRSS2, MYH14, PLK2, MSLN, UNG, SDCBP2, LENG8, STBD1, CALN1, ARAP2, MBNL3, SPECC1, VGLL3, TRIP13, NME1,
PADI1, CD38, CLDN3, RAD51, ODC1, DDAH1, CRB3, SFMBT2, KCNK1, KRT7, KRT85

Study: PMC6145927
